Organism: Homo sapiens
Source: Gene Ontology annotations
Aspect: biological process
Evidence codes: IEA electronic annotation

Genes annotated directly (1):
- EP300 (EP300 lysine acetyltransferase): involved in, IEA

Further genes annotated to more specific terms (7):
ATP1A2, DEAF1, DRD4, HTR1A, HTR2C, MAPK8IP2, MDK

GO term: behavioral defense response
A behavioral response seeking to protect an organism from an perceived external threat to that organism.
Identifier: GO:0002209
Synonyms: behavioural defense response
Parent terms: is a defense response; is a behavior
Child terms with annotated genes: behavioral fear response (7)
